Organism: Homo sapiens
Source: Harmonizome dataset NURSA Protein-Protein Interactions
Set type: interacting protein
Association: protein-protein associations by co-occurrence of proteins in complexes recovered using IP-MS
Measurement: protein complex by immuno-precipitation followed by mass spectrometry

Genes (12):
SMARCC1, SMARCD2, DPF2, BCL7C, SMARCA2, ARID1A, ARID1B, PHF10, SMARCE1, SMARCD3, SMARCB1, SMARCA4

Set: SMARCD1
SWI/SNF related, matrix associated, actin dependent regulator of chromatin, subfamily d, member 1. The protein encoded by this gene is a member of the SWI/SNF family of proteins, whose members display helicase and ATPase activities and which are thought to regulate transcription of certain genes by altering the chromatin structure around those genes. The encoded protein is part of the large ATP-dependent chromatin remodeling complex SNF/SWI and has sequence similarity to the yeast Swp73 protein. Two transcript variants encoding different isoforms have been found for this gene. [provided by RefSeq, Jul 2008] (NCBI Entrez Gene Database, 6602)
Link: http://www.ncbi.nlm.nih.gov/gene/6602
